Gene set: MUK1
Organism: Saccharomyces cerevisiae
Source: YeastEnrichr library PPI Hubs BioGRID 2018
Set type: interaction partners of the named gene

Genes (54):
ADY3 AIM4 AMD1 ARP1 BZZ1 CAT2 CCR4 CDD1 CLB2 CTA1 DIG1 DYS1 ECM31 EMC5 ENO2 EXO84 GCD7 HHT1 HHT2 HPA2 ILV1 ISN1 ISW1 MCO14 MON1
MUK1 NAB2 NNR2 PEP8 PNC1 PUF3 RNQ1 SEC18 SFH1 SMC5 SNO1 SNZ3 SSB2 UBA4 URE2 URN1 VPS17 VPS21 VPS29 VPS35 VPS5 YIP1 YIP3 YJL218W YPK1
YPL088W YPT6 YPT7 YSA1
